Relations of Homo sapiens ZFP69 in curated interaction databases, through Pathway Commons

ZFP69 interacts with SRSF1 (IntAct) [PMID 19116412]; YTHDC1 (BioGRID) [PMID 34048709].